Organism: Aspergillus nidulans FGSC A4
Source: Gene Ontology annotations
Aspect: molecular function
Evidence codes: IBA biological aspect of ancestor

Genes annotated directly (2):
- ausN: enables, IBA
- ANIA_03228: enables, IBA

GO term: 4-hydroxybenzoate polyprenyltransferase activity
Catalysis of the reaction: 4-hydroxybenzoate + an all-trans-polyprenyl diphosphate = a 4-hydroxy-3-all-trans-polyprenylbenzoate + diphosphate.
Identifier: GO:0008412
Synonyms: 4-HB polyprenyltransferase activity; para-hydroxybenzoate transferase activity; para-hydroxybenzoate-polyprenyl diphosphate transferase activity; para-hydroxybenzoate:polyprenyltransferase activity; PHB polyprenyl diphosphate transferase activity
Parent terms: is a prenyltransferase activity
